microRNA set: bub1-bub3 complex (GO:1990298)
Species: Homo sapiens
Database: miEAA, GO Annotations indirect mature

microRNAs (51):
hsa-miR-135b-3p, hsa-miR-605-5p, hsa-miR-1276, hsa-miR-3185, hsa-miR-8071, hsa-miR-548bb-3p, hsa-miR-1303, hsa-let-7d-5p, hsa-miR-3670, hsa-miR-6802-5p, hsa-miR-6866-3p, hsa-miR-4477b, hsa-miR-633, hsa-miR-885-5p, hsa-miR-513a-5p, hsa-miR-1255b-2-3p, hsa-miR-6861-3p, hsa-miR-27b-3p, hsa-miR-627-3p, hsa-miR-106a-3p, hsa-miR-4800-5p, hsa-miR-6800-5p, hsa-miR-497-3p, hsa-miR-492, hsa-miR-548h-3p,
hsa-miR-302b-5p, hsa-miR-520d-5p, hsa-miR-188-5p, hsa-miR-6865-5p, hsa-miR-3613-3p, hsa-miR-651-3p, hsa-miR-587, hsa-miR-548z, hsa-miR-548ac, hsa-miR-3674, hsa-miR-744-3p, hsa-miR-524-5p, hsa-miR-615-3p, hsa-miR-29b-2-5p, hsa-miR-548d-3p, hsa-miR-302d-5p, hsa-miR-27a-3p, hsa-miR-8065, hsa-miR-4476, hsa-miR-6828-5p, hsa-miR-6876-5p, hsa-miR-656-3p, hsa-miR-6504-3p, hsa-miR-6815-5p, hsa-miR-4535,
hsa-miR-659-5p
